Organism: Rattus norvegicus
Source: Gene Ontology annotations
Aspect: biological process
Evidence codes: IEP expression pattern; IMP mutant phenotype

Genes annotated directly (2):
- Fos (Fos proto-oncogene, AP-1 transcription factor subunit): involved in, IMP PMID:22532480
- Ncam1 (neural cell adhesion molecule 1): involved in, IEP PMID:16207289

GO term: medium-term memory
The memory process that deals with the storage, retrieval and modification of information received at a time ago that is intermediate between that of short and long term memory (30min - 7hrs in Drosophila melanogaster).
Identifier: GO:0072375
Synonyms: middle-term memory
Parent terms: is a memory
